GO term: protein homotrimerization
Species: Escherichia coli K-12
Database: Gene Ontology annotations
Description: The formation of a protein homotrimer, a macromolecular structure consisting of three noncovalently associated identical subunits.
Identifier: GO:0070207
Synonyms: protein homotrimer assembly; protein homotrimer biosynthesis; protein homotrimer biosynthetic process; protein homotrimer formation
Parent terms: is a protein homooligomerization; is a protein trimerization
Aspect: biological process
Evidence codes: IDA direct assay

Genes annotated directly (9):
- cusC (copper/silver export system outer membrane channel): acts upstream of or within, IDA PMID:21249122 | involved in, IDA PMID:21249122
- ridA (enamine/imine deaminase, redox-regulated chaperone): acts upstream of or within, IDA PMID:10595546
- dcd (dCTP deaminase): acts upstream of or within, IDA PMID:15539408
- ompF (outer membrane porin F): involved in, IDA PMID:1380671; IDA PMID:15465872
- hspQ (heat shock protein HspQ): acts upstream of or within, IDA PMID:29083032
- dnaT (primosomal protein DnaT): acts upstream of or within, IDA PMID:23418648; IDA PMID:6453123
- pyrB (aspartate carbamoyltransferase catalytic subunit): acts upstream of or within, IDA PMID:4926546
- rraA (ribonuclease E inhibitor protein A): acts upstream of or within, IDA PMID:14499605
- dut (dUTP diphosphatase): acts upstream of or within, IDA PMID:1311056
